mmu-miR-686 (microRNA 686)
Mus musculus, RegNetwork

Targets (258):
8030474K03Rik, AA986860, Abcd2, Abracl, Acot11, Acvr1, Adgrb1, Agap1, Agpat1, Ahsg, AI316807, Akr1b1, Amotl1, Ankrd13b, Apbb1, Arfgef2, Arid5b, Armcx1, Armcx2, Art5, Ash1l, Atf7ip, Atl3, Atp6v0c, Bag4,
BC052040, Bcdin3d, Bcl11a, Bcl2, Bmi1, Bptf, Brca1, Brd8dc, C1qbp, Cadps, Calcoco1, Cbln2, Cc2d1b, Ccn4, Cd48, Cdc42, Cep63, Cert1, Chd8, Cimip3, Clasp1, Clec12b, Cnnm4, Col24a1, Cpne8,
Crls1, Crtc2, Cyp4f39, D7Ertd443e, Dele1, Dio2, Dipk2b, Dlc1, Dmac1, Dnase2a, Dnm3, Dnttip1, Dock3, Dock7, Dsc2, Dync1li2, Eea1, Eif3e, Emc2, Ep300, Epb41l3, Esrrg, Esyt2, Etv1, Ewsr1,
Fam110a, Fbxw2, Fcsk, Fezf1, Fhod3, Fkbp5, Fkbp8, Fmn2, Fnbp1l, Gabpb1, Glrx3, Gm4952, Gmfb, Gnl1, Gpr174, Gprc5d, Gria1, Grm5, Gsk3b, Gstcd, H2al1k, Hnf4g, Hsd3b1, Ifit3, Igf1,
Igfbp6, Igsf3, Ikbke, Ikzf5, Il10, Il36a, Ip6k2, Irx5, Itga1, Itih5, Itm2a, Izumo1r, Kank4, Kcnk2, Kif3b, Klhl6, Krcc1, Ky, Lgalsl, Lin7a, Lmtk2, Lrig1, Lrrtm2, Ltbp2, Lyset,
Mageb5, Magi2, Map6, Masp1, Mcl1, Minar2, Mitf, Mtus2, Mx1, Mypop, Ncoa3, Negr1, Nell2, Neurod4, Nfia, Nfxl1, Npm1, Nudt2, Nufip2, Nxf2, Opcml, Orc5, Pappa, Paqr9, Pbrm1,
Pbsn, Pcsk2, Pcyt1a, Phf20l1, Phf6, Pitpnc1, Plch2, Polr2g, Ppnr, Ppp4r2, Ppt2, Pptc7, Pramel17, Prlr, Ptafr, Ptprk, Rab5if, Rbm24, Rcc2, Rcn1, Rheb, Rimbp3, Rpl12, Rpl28, Rragd,
Rspry1, Rwdd3, Sall3, Sap130, Sbno1, Scamp2, Scamp5, Scn1b, Setd7, Sf3b2, Sh3bp5, Shbg, Sigmar1, Slc24a2, Slc25a5, Slc35f3, Slc38a6, Slc4a4, Smarcd2, Smim20, Snx2, Snx25, Son, Sowahb, Sptlc3,
Srp9, Ssbp2, St3gal3, Strn3, Stx16, Suv39h2, Syne1, Synrg, Syt1, Tab2, Tafa3, Tbc1d19, Tead4, Tet3, Tex56, Tfap2c, Tfec, Thoc2, Timeless, Tle4, Tmc5, Tmcc1, Tmed8, Tmem116, Tmem176a,
Tmem216, Tnr, Trappc3, Trim66, Trir, Trp53bp2, Tsc22d2, Tsks, Tspan2, Tub, Ube2d1, Ube2h, Ubtd1, Ufsp2, Uhmk1, Usf1, Usp34, Vstm2b, Vti1a, Wdr33, Wif1, Yap1, Ywhah, Zbtb5, Zbtb8a,
Zfp148, Zfp366, Zfp385b, Zfp511, Zmat3, Zmym2, Zmynd19, Zmynd8
